Structure: adult copper cell
Species: Drosophila melanogaster
Database: Alliance of Genome Resources curated wild-type expression
Description: Specialized cell of the adult midgut found in the anterior and middle midgut sections of region R3 (R3a and R3b, copper cell region). It secretes acid and accumulates copper. They show a distinct apical invagination, basally located nuclei, numerous mitochondria and a deeply invaginated apical membrane covered with long microvilli. Interstitial cells arch over the apex of the copper cell, forming a narrow channel that connects the apical invagination of the copper cell to the gut lumen. The highly folded area of apicolateral contact between copper and interstitial cells contains smooth septate junctions.
Identifier: FBbt:00110908
Synonyms: adult cuprophilic cell
Parent terms: is a copper cell; is a enterocyte of middle adult midgut epithelium; part of adult midgut region R3ab

Genes expressed here (4):
- lab (labial): (adult stage, immunohistochemistry) PMID:21984734; (adult stage, in situ reporter) PMID:30446385
- Nhe2 (Na[+]/H[+] hydrogen exchanger 2): (adult stage, immunohistochemistry) PMID:18628302
- ct (cut): (adult stage, immunohistochemistry) PMID:21984734
- Vha100-2 (Vacuolar H[+] ATPase 100kD subunit 2): (adult stage, RNA in situ) PMID:15855386
